MP_ABNORMAL_THYROID_GLAND_DEVELOPMENT
Mus musculus, MSigDB 2026.2.Mm, Mammalian Phenotype Ontology

failure or abnormality in the formation of the thyroid gland during organogenesis

Exact source: MP:0003421

Members (13):
Crkl, Eya1, Foxe1, Hhex, Hoxa3, Hoxa5, Nkx2-1, Pax3, Pax8, Pax9, Ripply3, Tbx1, Tpo
